# regulation of defense response to bacterium

Organism: Gallus gallus
Source: Gene Ontology annotations
Aspect: biological process
Evidence codes: IEA electronic annotation

Any process that modulates the frequency, rate or extent of defense response to bacterium.

Genes annotated directly (2):
- FOXP1 (forkhead box P1): involved in, IEA
- SYT11 (synaptotagmin 11): involved in, IEA

Further genes annotated to more specific terms (5):
- ARG2 (arginase 2)
- CYBA (cytochrome b-245 alpha chain)
- EMILIN2 (elastin microfibril interfacer 2)
- MMRN2 (multimerin 2)
- WDR62 (WD repeat domain 62)

Identifier: GO:1900424
Synonyms: regulation of defence response to bacteria; regulation of defence response to bacterium; regulation of defense response to bacteria
Parent terms: is a regulation of response to biotic stimulus; is a regulation of defense response; is a regulation of response to external stimulus
Regulates: regulates defense response to bacterium
Child terms with annotated genes: negative regulation of defense response to bacterium (2); positive regulation of defense response to bacterium (3)
